# spinal cord motor neuron differentiation

Organism: Danio rerio
Source: Gene Ontology annotations
Aspect: biological process
Evidence codes: IGI genetic interaction; IMP mutant phenotype

The process in which neuroepithelial cells in the ventral neural tube acquire specialized structural and/or functional features of motor neurons. Motor neurons innervate an effector (muscle or glandular) tissue and are responsible for transmission of motor impulses from the brain to the periphery. Differentiation includes the processes involved in commitment of a cell to a specific fate.

Genes annotated directly (12):
- zc4h2 (zinc finger, C4H2 domain containing): involved in, IMP PMID:23623388
- smo (smoothened, frizzled class receptor): acts upstream of or within, IMP PMID:23707737
- nkx6-2 (NK6 homeobox 2): acts upstream of or within, IGI with isl1a, ZFIN:ZDB-MRPHLNO-050201-3, ZFIN:ZDB-MRPHLNO-070810-3 PMID:17376808; IGI with ZFIN:ZDB-MRPHLNO-050201-3, ZFIN:ZDB-MRPHLNO-070810-3 PMID:17376808; IMP PMID:17376808
- sox2 (SRY-box transcription factor 2): acts upstream of or within, IMP PMID:32292330
- insm1a (INSM transcriptional repressor 1a): acts upstream of or within, IMP PMID:28894416
- scgn (secretagogin, EF-hand calcium binding protein): acts upstream of or within, IMP PMID:32156735
- isl1a (ISL LIM homeobox 1a): acts upstream of or within, IMP PMID:16672347; IGI with isl1a, ZFIN:ZDB-MRPHLNO-050201-3, ZFIN:ZDB-MRPHLNO-070810-3 PMID:17376808; IMP PMID:25149090
- sfpq (splicing factor proline/glutamine-rich): acts upstream of or within, IMP PMID:28392072
- cox5ab (cytochrome c oxidase subunit 5Ab): acts upstream of or within, IMP PMID:17761683
- igf1rb (insulin like growth factor 1b receptor): acts upstream of or within, IMP PMID:16705083
- clp1 (cleavage factor polyribonucleotide kinase subunit 1): acts upstream of or within, IMP PMID:24766810
- igf1ra (insulin like growth factor 1a receptor): acts upstream of or within, IMP PMID:16705083

Further genes annotated to more specific terms (9):
- dld (deltaD)
- drd4a (dopamine receptor D4a)
- gan (gigaxonin)
- mib1 (MIB E3 ubiquitin protein ligase 1)
- mnx2b (motor neuron and pancreas homeobox 2b)
- notch1a (notch receptor 1a)
- shha (sonic hedgehog signaling molecule a)
- tbx6 (T-box transcription factor 6)
- znf488 (zinc finger protein 488)

Identifier: GO:0021522
Parent terms: is a cell differentiation in spinal cord; is a central nervous system neuron differentiation; part of ventral spinal cord development
Child terms with annotated genes: spinal cord motor neuron cell fate specification (7); somatic motor neuron differentiation (4)
